# PYCRL

Organism: Homo sapiens
Source: Harmonizome dataset Pathway Commons Protein-Protein Interactions
Set type: interacting protein
Association: protein-protein associations from low-throughput or high-throughput protein-protein interaction data
Measurement: association by data aggregation

pyrroline-5-carboxylate reductase-like.  (NCBI Entrez Gene Database, 65263)

Genes (458):
RPL22, TOX4, EEF2, DHX15, H4C6, MDM2, ILF2, ZFR, SNRPD2, U2SURP, LARS1, NOP16, HNRNPC, RBM26, EIF3L, SRSF7, RTCB, MRPS7, DDX1, CCT5, PSMB2, SFPQ, RPS28, RPS13, RPS10,
RRS1, LARP4, PRPF3, NOP9, FXR1, SRSF3, MRPS34, SNRNP70, ATP5PD, SKP1, LRPPRC, SRP9, RBX1, ATAD3A, RPL18, CCDC86, SNW1, MRPL48, TRMT61A, PRMT6, TP53, TRIM28, OBSL1, AKAP1, SNRPE,
CUL7, FLNA, NAT10, RARS1, PPP1CA, CUL3, DDX50, UFL1, FASTKD2, SNU13, RBM14, RPL24, NOP56, RPS7, SRPRA, TARDBP, LARP1, PLRG1, HBS1L, SLTM, CCT6A, SGPL1, RBM42, PTRH2, CSNK1D,
ILF3, SND1, NCAPD3, CIRBP, CCT3, OLA1, TOP1, PPP1R10, PRPF8, GLRX3, DHX16, PCBP1, POLR1C, DPY30, DDX23, MRPL9, SRSF2, HSPA9, MTDH, RBM3, FUBP1, KPNB1, CUL9, PRPF19, ATG13,
FAR1, USP7, HSD17B4, SLIRP, KPNA2, MRPS9, RPL27, CREB1, EPRS1, POLR1G, PRPF4, PRPF6, RPL15, FGFBP1, CCAR1, RPS25, MRPS35, PRRC2C, SLC1A3, GTF3C1, NONO, CDK2AP1, WDR6, CCT2, PRKAG1,
TCP1, SSBP3, TRMT6, SART1, HNRNPA1, RPS2, HNRNPL, POLR2I, KCTD12, IQGAP1, IMPDH2, FBL, RPL27A, PSMB3, SOX15, UTP3, GTF2I, HNRNPA2B1, PSMB5, AASDHPPT, PRKAG2, POLR1A, NELFE, MARK2, PRKAA2,
SNRPA1, NOP53, POLR2A, CCT7, HNRNPAB, KHSRP, RPS15A, PRKDC, ULK2, RPS11, SF3B2, RPSA, SRPRB, NEDD8, DAZAP1, EIF3B, H1-1, SLC3A2, MTREX, ALYREF, MTFMT, EIF2S3, TSR1, PUS1, WDR26,
YWHAQ, POLR2B, DHX9, BAG2, RBBP4, EIF3K, GLDC, QARS, FUBP3, AGBL1, PRMT1, HADHB, RRP12, EIF3E, GRWD1, RSL1D1, RPL7, EIF3A, RBM39, PHF5A, AIMP2, DDX21, CCT8, COLGALT1, RPL17,
PRKAA1, RPL32, HNRNPUL1, KARS1, THRAP3, RPL7A, DDX5, CSDE1, DKC1, CPSF6, EIF3I, RPL6, SNRPD1, ZC3HAV1, SRSF1, MRPS27, HNRNPM, RPS15, PTCD3, EXOSC5, USP39, PPM1G, TSPYL4, DDX47, GRB2,
NOC3L, TDRD12, CPSF1, NOA1, PPP2R2D, RPL38, MRPS18B, DRG1, XRN2, LBP, EFTUD2, RPS23, SF3B1, FUS, XRCC6, NPM1, IFI16, MCM3, CAVIN3, PLOD3, RPL26, PSMA6, CDC5L, RPL8, CSTF3,
EIF3G, MRM1, IMP3, SRSF6, SF3B3, USP28, FBXW8, HNRNPUL2, MARS1, UBC, HSPA1B, SNRNP200, TSPAN10, UIMC1, IPO9, DDX3X, G3BP1, CCT4, UBA52, RABGAP1, EIF4B, PSMB1, NUDT21, AIMP1, PSMA4,
TUBA4A, ZCCHC3, EWSR1, EIF3M, DDX6, USP10, RPS29, CDKN2A, DDX56, HSPA8, EXOSC6, KHDRBS1, NUCLEOLIN, PKP3, CDC42, CPSF7, STRAP, SNRPC, RPL26L1, RBM17, IARS1, NUDT16L1, HNRNPA3, HNRNPK, DARS1,
EEF1G, SMG5, HNRNPDL, RPL23A, ELAVL1, RPS26, RPL10, PPP5C, PNPLA6, TUBB, THBS1, DDX27, RPS18, PABPC1, BAG6, SUMO2, MICU1, ZC3H4, CDC37, RPS12, PSMA7, MAPK3, EEF1B2, TECR, MYBBP1A,
SYNCRIP, EIF3C, IGF2BP3, EMG1, HNRNPU, RPLP1, RPS4X, CPT1A, MRPS28, CKAP4, ME2, DDX17, RPS27, MRPS2, IGF2BP2, TRAF1, PRKAB2, MRPS31, RPL35, MRPS16, MATR3, BCAS2, RTCA, ANXA2, HACD3,
YWHAH, YWHAZ, ASPH, EIF4G1, RPS6, C1QBP, ZC3H11A, CDKN2B, FAM120A, TP53BP1, CAVIN1, HADHA, AKAP8, G3BP2, EIF4H, HNRNPA0, ATP5PB, RPL21, AIFM1, NOLC1, MRPL12, EIF2S1, RPS3A, PABPN1, TMEM109,
SNRPB2, RPL3, RPL19, YWHAG, POLD1, PES1, NOP14, CPSF2, HNRNPR, H1-10, DDX54, RPS9, SF3B5, CHCHD1, EIF3H, TFB2M, NSUN2, POP1, DDOST, ACOT9, RPS24, POLR2C, RPS17, ATP5F1C, GEMIN5,
TAF15, PRKAB1, UTP14A, RPS3, CCDC8, COPS4, HDLBP, PLK1, LRRC59, BABAM1, MTA2, RBMX, SRP14, DAP3, ZFP91, RPL23, MCM5, MOGS, YWHAE, HNRNPD, CHLSN, MRPS14, CAPRIN1, EIF3D, POLR2E,
TUBB3, ATP5F1D, SNRPD3, BYSL, U2AF2, RPS14, DGCR8, EIF3F, RPLP2, RPL5, HNRNPH1, ESF1, RPL31, EXOSC4, RTRAF, EEF1D, SF3B4, RB1CC1, GNL3, TJP1, RPN1, SERBP1, DDX18, SMG7, H1-5,
SLC25A3, RPL4, ZC3H15, RPS8, TUBB2A, DDRGK1, HNRNPF, TRMT112

Link: http://www.ncbi.nlm.nih.gov/gene/65263
